Transcription factor: GFI1B (growth factor independent 1B transcriptional repressor)
Species: Homo sapiens
Database: ChEA3 tissue library, fibroblast
Content: genes co-expressed with the factor in samples of this tissue

Co-expressed genes (300):
CYP2B7P, ZC3H12D, CEACAM1, RP11-124D2.7, NIM1K, MCF2L2, RP11-515E23.1, CD84, RSPH10B2, RSPH10B, LRMDA, CCL22, INGX, PRR19, CDH17, SIGLEC11, IKZF3, DNAAF1, TRIM73, CLEC4M, DUOX1, CFAP97D1, TTC16, CTC-281F24.3, CEACAM22P,
RP11-551L14.4, TRIM58, RP1L1, ST18, ZIM3, POLN, RP11-307A17.2, SGSM1, HAMP, FFAR4, TMEM105, PMCHL1, CSTL1, ABHD1, TCF23, ZNF620, SLFN12L, TBC1D27P, CFAP221, CD209, RP13-198D9.4, CABP4, LRRC74B, MYO1F, OR13I1P,
TAF1L, SIDT1, CD22, AC156455.2, PPP5D1P, FAM9C, ZNF829, C2orf81, IYD, SFXN2, PTCHD1, FAM221A, CLEC7A, SLC14A2, MDS2, SLC47A1, NLRP12, PYGM, ATP1A4, ERN2, GUSBP3, PLIN5, RP11-492D6.3, AL645728.1, KLHL6,
SEC14L4, CFAP107, AL354828.2, RASGRP4, PCDHA9, ZNF843, WNT9B, CTB-134H23.3, AC005086.2, ATP6V0D2, PRRG4, SLC30A2, CATSPERG, AC110926.4, RASSF6, TNFRSF9, PSPN, FCAR, ZDHHC8BP, CH17-60O17.11, IGHVII-44-2D, MACROD2, TDRD12, ZNF665, AL365202.1,
SPN, AGXT, RP5-961K14.2, HERC2P5, LILRB1, BEAN1, MEFV, MAP4K1, TMEM266, PCDHB11, AC007347.1, VAV1, RPS20P22, TSLIG3C, WDR97, HERC2P8, TTYH1, MRPS17P1, ETFBKMT, STMND1, CELA2A, CARD14, STAP2, PINLYP, HTR1D,
TNFSF14, PTPN7, MTFMT, ZNF674, PDE6A, DLEU1, AL353898.1, HYAL4, KLC3, CTD-2521M24.4, BICDL1, PRSS40A, ZNF157, NYAP2, MSANTD1, FUT6, TRPV3, GGT6, SCIMP, CTB-159G17.3, MAST1, CYP27C1, NOS2P3, FGD5P1, DMBT1L1,
IGHVII-30-43, PDP2, LRRC37A7P, DCX, AC093826.1, YWHAQP5, FAM9B, RP11-44F14.1, RPH3A, NIBAN3, TMEM213, TRPM8, SLC34A2, MYLK3, IL23R, IARS2P1, ZNF37A, C5AR1, C1orf167, ANKRD45, ZNF169, RPS6KA5, CR1, TMEM145, ANKLE1,
DIRAS2, LRRC10, NSRP1, CYP1A2, FRRS1L, ARL11, MZB1, FAM227A, KCNE3, RP11-809N15.3, CTD-3105H18.18, RP11-231P20.2, CCL28, LILRA6, MKRN3, LINC03042, ZNF793, OPRD1, FCRL2, SMPD3, TASL, SLC13A5, VSIG1, RP11-339B9.1, MROH7-TTC4,
RP5-1000K24.2, FBXO43, KIR3DX1, PIGR, CYP4F8, GP2, RCSD1, TERB1, EFCAB3, NR1I3, PDE6B, FRMPD3, LRRC37A9P, CCDC88B, ZNF556, TMPRSS7, AL691477.1, FBXW10, NOTCH4, MTCO1P15, RP11-624J6.2, LIX1, DFFA, NBPF14, AC069542.1,
CACNG8, GPR12, ARHGAP15, DHODH, DFFB, SENP7, MRLN, INO80C, CRYZL1, AKR1D1, SLC15A1, MKRN9P, ACER1, RP11-583F2.1, STAG3L3, DMC1, DPY19L1P1, SLC26A8, RP11-570L14.1, NCMAP, MYCBPAP, KIF19, APOC1P1, TPRXL, ZNF713,
ZNF345, AC090154.1, STRC, OR1AB1P, RP11-74M13.4, ZNF396, DGKB, ZNF785, AC073657.1, CXCL16, PRDM16, RP3-499B10.3, SPATA6L, RENBP, BNIP3P28, CCDC200, PLA2G4C, IRF5, CIROZ, Z97634.3, AC004824.1, AC004824.2, LETM2, MATK, RP11-153M7.3,
CA6, SULT2A1, CTCFL, AC063976.7, RP11-244E17.1, CD300LG, ASB18, SPACA6, BDH1, SLC51A, KCNG4, ACTG1P9, NBPF20, ATP5F1EP2, GYG2P1, RP11-288E14.2, C12orf60, FGF22, ADGRD2, HRH4, TCERG1L, HRG, PMCHL2, CCDC142, KLK10
